# L-cysteine biosynthetic process

Organism: Homo sapiens
Source: Gene Ontology annotations
Aspect: biological process
Evidence codes: IBA biological aspect of ancestor; IDA direct assay; IEA electronic annotation; ISS sequence or structural similarity

The chemical reactions and pathways resulting in the formation of L-cysteine, 2-amino-3-mercaptopropanoic acid.

Genes annotated directly (3):
- CBS (cystathionine beta-synthase): involved in, IDA PMID:24416422; IEA; IBA
- CTH (cystathionine gamma-lyase): involved in, IDA PMID:10212249; IDA PMID:19428278; IBA; IEA
- GGT1 (gamma-glutamyltransferase 1): involved in, ISS

Identifier: GO:0019344
Synonyms: cysteine anabolism; cysteine biosynthesis; cysteine formation; cysteine synthesis
Parent terms: is a sulfur amino acid biosynthetic process; is a serine family amino acid biosynthetic process; is a proteinogenic amino acid biosynthetic process
